Organism: Xenopus tropicalis
Source: Alliance of Genome Resources disease annotations
Evidence codes: IEA electronic annotation

Associated genes (3):
- trim44 (tripartite motif containing 44): implicated via orthology, IEA based on TRIM44 (Hsa)
- pax6 (paired box 6): implicated via orthology, IEA based on PAX6 (Hsa)
- elp4 (elongator acetyltransferase complex subunit 4): implicated via orthology, IEA based on ELP4 (Hsa)

Further genes annotated to more specific terms (1):
- itpr1 (inositol 1,4,5-trisphosphate receptor type 1)

Disease: aniridia
An iris disease that is characterized by a complete or partial absence of the colored part of the eye.
Identifier: DOID:12271
Synonyms: absent iris; AN; aplasia of iris; congenital aniridia; irideremia; isolated aniridia
Parent terms: is a iris disease; is a Hereditary Eye Diseases; is a Eye Abnormalities
Child terms with annotated genes: aniridia 1 (1); Gillespie syndrome (1); WAGR syndrome (1)
